Organism: Homo sapiens
Source: DisGeNET, all sources
Class: Disease or Syndrome

Score 0.1 to 0.3 (6):
- MTOR (mechanistic target of rapamycin kinase)
- PIK3CA (phosphatidylinositol-4,5-bisphosphate 3-kinase catalytic subunit alpha)
- PTCH1 (patched 1)
- SCN1A (sodium voltage-gated channel alpha subunit 1)
- FOXP1 (forkhead box P1)
- SCN1A-AS1 (SCN1A and SCN9A antisense RNA 1)

Disease: MEGALENCEPHALY, AUTOSOMAL DOMINANT
UMLS: C3805727
